Organism: Homo sapiens
Source: Harmonizome dataset Reactome Pathways 2014
Set type: pathway

Genes (7):
BRCA2 BRIP1 RAD51 RAD52 RPA1 RPA2 RPA3

Set: Homologous DNA pairing and strand exchange
Link: http://www.reactome.org/PathwayBrowser/#/R-HSA-5693579
